MP_EARLY_CELLULAR_REPLICATIVE_SENESCENCE
Mus musculus, MSigDB 2026.2.Mm, Mammalian Phenotype Ontology

increase in the progression of the process in which a cell progresses from its inception to the end of its lifespan, which occurs as the cell continues cycles of growth and division

Exact source: MP:0008008

Members (61):
Atmin Atr Babam2 Bmi1 Brca1 Brca2 Brip1 Bub1 Bub1b Cdc14b Cdk5rap2 Cks1b Clpp Cpne7 Ctc1 Cul7 Eloa Ep300 Ercc1 Ercc6l Ewsr1 Fanci Fxn Ggct Gins3
Gnl3 H3f4 Hat1 Kdm5a Kmt2a Mcm9 Mettl15 Ncoa4 Oga Pa2g4 Patz1 Phc2 Ppp1r13l Prmt6 Prmt7 Rad9b Rtel1 Scmh1 Sirt6 Skil Slx4 Sprtn Ten1 Terf1 Tert
Tpp2 Trim27 Trp63 Ubc Uimc1 Usp4 Xrcc6 Ybx1 Zcchc17 Zfp277 Zfp768
